Organism: Saccharomyces cerevisiae S288C
Source: Alliance of Genome Resources disease annotations
Evidence codes: IEA electronic annotation

Associated genes (18):
- ATG12 (Atg12p): marker via orthology, IEA based on Atg12 (Rno)
- OLE1 (stearoyl-CoA 9-desaturase): marker via orthology, IEA based on Scd (Rno)
- AIM14 (putative metalloreductase): marker via orthology, IEA based on Nox4 (Rno)
- IZH3 (Izh3p): marker via orthology, IEA based on Adipor2 (Rno)
- KAR2 (Hsp70 family ATPase KAR2): marker via orthology, IEA based on Hspa5 (Rno)
- YDC1 (alkaline dihydroceramidase): marker via orthology, IEA based on ACER3 (Hsa)
- FRE8 (putative ferric-chelate reductase): marker via orthology, IEA based on Nox4 (Rno)
- IZH1 (PAQR-type receptor): marker via orthology, IEA based on Adipor2 (Rno)
- SOD2 (superoxide dismutase SOD2): marker via orthology, IEA based on Sod2 (Rno) | implicated via orthology, IEA based on SOD2 (Hsa)
- ATG7 (Atg7p): marker via orthology, IEA based on Atg7 (Rno)
- YPC1 (phytoceramidase): marker via orthology, IEA based on ACER3 (Hsa)
- HFA1 (acetyl-CoA carboxylase HFA1): marker via orthology, IEA based on Acaca (Rno)
- FRE5 (putative ferric-chelate reductase): marker via orthology, IEA based on Nox4 (Rno)
- CTS2 (putative chitinase): marker via orthology, IEA based on Chit1 (Rno)
- SOD1 (superoxide dismutase SOD1): marker via orthology, IEA based on Sod1 (Rno)
- ACC1 (acetyl-CoA carboxylase ACC1): marker via orthology, IEA based on Acaca (Rno)
- ATG5 (Atg5p): marker via orthology, IEA based on Atg5 (Rno)
- TYE7 (Tye7p): marker via orthology, IEA based on Srebf1 (Rno)

Disease: metabolic dysfunction-associated steatohepatitis
A metabolic dysfunction-associated steatotic liver disease characterized by the presence of inflammation with hepatocyte injury such as ballooning, with or without fibrosis.
Identifier: DOID:0080547
Synonyms: MASH; NASH; non-alcoholic steatohepatitis; nonalcoholic steatohepatitis
Parent terms: is a metabolic dysfunction-associated steatotic liver disease
